Organism: Homo sapiens
Source: Harmonizome dataset Klijn et al., Nat. Biotechnol., 2015 Cell Line Gene CNV Profiles
Set type: cell line
Association: gene-cell line associations by copy number variation of gene across cell lines
Measurement: copy number variation by microarray

High copy number (1255):
CCDC39, TTC14, LOC100505609, THOC2, MIR3672, XIAP, GRIA3, STAG2, PEX5L-AS2, PLS3, AGTR2, PEX5L, KLHL6, SOX2-OT, B3GNT5, SOX2, MCF2L2, SNHG33, USP13, TOX, DNAJC19, FXR1, LOC100505501, LAMP3, FLJ46066,
DCUN1D1, MCCC1, ATP11B, LOC100505739, SLC6A14, RBIS, LRRCC1, E2F5, NSMAF, LOC100507258, SDCBP, UBXN2B, CYP7A1, CA13, CA1, CA3, CA2, RALYL, LOC100507516, ATP6V1H, SNORD54, RPS20, OPRK1, ATP1B3, LOC646730,
LOC100507389, MOS, PAQR9, RNF7, GRK7, TGS1, CHST2, RASA2, LOC100289361, LYN, TMEM68, PCOLCE2, U2SURP, GCNA, OGT, CXorf49B, LOC100129291, LOC100132741, LINC00891, CXorf49, CXCR3, TFDP2, GK5, TAF1, NONO,
ITGB1BP2, INGX, EYA1, PCDH11X, ATR, ZMYM3, TRPC1, ALAS2, APEX2, XRN1, TGIF2LX, PAGE2, VCF2, MTRNR2L10, PAGE2B, PAGE5, PLS1, MAGEH1, MIR4536-1, USP51, FOXR2, XAGE-4, PAGE3, KLF8, CELA3B,
ADGRG2, PAK3, CAPN6, DCX, SERTM2, ALG13, PFKFB1, TRO, SH3KBP1, PDHA1, MAP3K15, HTR2C, MIR1298, EPHA8, TSC22D2, MIR1911, MIR448, FOXO4, ZBTB40, RRAGB, UBQLN2, TRPC5, GJB1, TRPC5OS, SNORA11,
ITIH6, MAGED2, LOC729609, BCLAF3, MIR23C, MAP7D2, EIF1AX, SCARNA9L, UQCRBP1, RPS6KA3, NBDY, SNORA35, MIR1912, MIR764, MIR1264, CHRDL1, EPHB2, AMMECR1, SNORD96B, C1QA, PWWP3B, IL2RG, CXorf65, IL13RA2, TEX46,
WNT4, CROCC, SNX12, LUZP1, MIR3115, HTR1D, KDM1A, MIR4419A, TBL1X, CDC42, RTL9, SPIN2A, SPIN2B, NLGN3, SPIN3, CELA3A, GNL3L, LINC00339, RADX, MIR548AN, RNF128, FGD1, CRIPTO3, SHROOM2, MORC4,
TBC1D8B, MED12, CLDN2, RIPPLY1, GPR143, SERPINA7, C1QB, C1QC, MIR4684, TSR2, LOC100288814, TMEM164, DCDC2B, EIF3I, IQCC, TMEM234, CCDC28B, TXLNA, WWC3, COL4A5, KCNE5, MIR652, MIR3978, GUCY2F, MFAP2,
CLCN4, PABPC5, MTMR9LP, ACTL8, LRCH2, RTL4, P3H2, FAM167B, ATP13A2, PITHD1, H2BW2, H2BW1, H2BW4P, RAB9B, TMSB15B, GALE, LYPLA2, MIR4253, HNRNPR, RPL11, ELOA-AS1, ELOA, RBMXL3, LUZP4, IRS4,
ACSL4, NXT2, KPNA6, MST1P2, RNU1-3, FAM231A, CROCCP2, HMGCL, TENM1, ICE1, ZCCHC18, LOC286437, SLC25A53, FAM199X, MID1, SLIT2-IT1, CNR2, PADI2, LCK, FAM229A, HCRTR1, HDAC1, MARCKSL1, ESPNP, PEF1,
ESX1, SLC25A5-AS1, SLC25A43, PGRMC1, SLC25A5, KIAA1210, TSSK3, GLUD2, CT47A7, CT47A4, CT47A3, CT47A2, CT47A1, CT47A9, CT47A8, CT47B1, CT47A6, CT47A5, CT47A12, CT47A11, CT47A10, LHFPL1, WDR44, MIR1277, PLP1,
FAM231B, C1orf94, MIR4418, NBPF1, LOC440570, SLIT2, AMOT, SDHB, STEEP1, NKRF, UBE2A, MIR766, SOWAHD, SEPTIN6, ID3, MIR4329, E2F2, MST1L, FAM231C, RNU1-4, MDS2, MIR3675, FUCA1, ZNF436, ZNF436-AS1,
NECAP2, TINAGL1, LAMP2, CUL4B, SH2D1A, MCTS1, C1GALT1C1, CROCCP3, LONRF3, LOC100506955, ZCCHC12, IL13RA1, LOC100126447, RNU1-1, SNORD103A, BSDC1, CT83, RPL39, AKAP14, NKAP, ATP1B4, TMEM255A, ZBTB33, SNORA69, RHOXF2,
NKAPP1, RHOXF2B, RHOXF1, SRSF10, UPF3B, NDUFA1, RNF113A, PUM1, FAAH2, MYOM3, COL16A1, MIR378F, PNRC2, NIPAL3, LOC284632, ASAP3, LOC400743, SNORD103C, NCMAP, TMEM39B, MIR5585, PRO0611, MORF4L2-AS1, TMEM31, GLRA4,
CPLANE2, LOC100506985, CLIC4, MIR4254, PADI1, COL4A6, MATN1, MATN1-AS1, FBXO42, DOCK11, RNU1-2, KLHL13, SPATA21, RCAN3AS, SRRM1, SZRD1, IL22RA1, ADGRB2, RCAN3, KHDRBS1, TCEA3, STPG1, RGS20, SDC3, SERINC2,
GRHL3, FNDC5, NHSL3, YARS1, PTP4A2, SNORD103B, MORF4L2, TCEAL1, IFNLR1, MIR218-1, NCEH1, S100PBP, HPCA, TMEM54, AZIN2, TCEAL3, TCEAL4, AK2, LAPTM5, UNC5D, LDC1P, FABP3, LINC01226, UBE2QL1, LINC02145,
SYNC, RNF19B, MED10, NKAIN1, SPEN-AS1, RBBP4, BAALC, MIR4420, ELAVL2, CSMD2, SPEN, ZCCHC17, SNRNP40, SPOCD1, ARHGEF19, TRIM62, DDI2, PLEKHM2, SLC25A34, TMEM82, PGM2, PACRGL, MIR3151, BAALC-AS1, ZBTB17,
UQCRHL, TEKT2, FBLIM1, ZBTB8B, TBC1D1, ECT2, HSPB7, SRARP, BAALC-AS2, RBM47, MIR4802, GRIK3, ADPRS, EPHA2, AGMAT, AZIN1, CLCNKA, NSUN2, ZBTB8A, TSLIG1, LOC100506753, COL8A2, NSUN7, PTTG2, ATP6V1C1,
NCDN, TENT4A, LINC01018, TFAP2E, KIAA0319L, PHC2, MIR3605, SRD5A1, CHRNA9, LOC100506422, ZNF362, LSM10, MAP7D1, TRAPPC3, CSMD2-AS1, HMGB4, ZMYM4, GJB4, GJB5, RUNX3, MIR552, OSCP1, LINGO2, MIR4255, TUSC1,
ZSCAN20, FAM131C, THRAP3, STK40, LITATS1, ZC3H12A, EVA1B, MNMIP1, DAP, GJB3, DNAJC16, IFNA6, GJA4, DLGAP3, IFNA2, IFNA13, KLHL9, SFPQ, PSMB2, IFNA22P, IFNA5, C1orf216, MRPS15, CSF3R, TP53I11,
CLSPN, AGO1, MYO10, LRRC19, IFT74, IFNA17, IFNA14, MIR873, MIR876, LOC653160, IFNA7, IFNA10, IFNA16, TMEM35B, PLAA, ZMYM1, IFNA4, MOB3B, ADCY2, RSPO1, TSPAN18, DNALI1, GNL2, AIRIM, CDCA8,
MIR4278, ROPN1L, AGO4, HACD4, IFNA21, SMIM12, MIR5584, SNIP1, HYI, CDH6, MED8, SZT2, ZMYM6, SLC6A9, RNF220, TEK, AGO3, IFNB1, CAAP1, ANKRD33B, IFNW1, EQTN, OXCT1, RIMOC1, MIR5581,
MEAF6, FBXO4, RAD51D, SLC1A7, RFFL, RAD51L3-RFFL, NPR3, EPHA10, LOC100133299, IPO13, SH3GL2, PDZD2, ARTN, CDC20, MPL, ELOVL1, TIE1, TMEM125, REXO6P, C1orf210, LINC01242, MANEAL, MTF1, YRDC, ERI3,
CMBL, LOC221122, CFAP90, LIG3, GHR, MTMR12, B4GALT2, CCDC24, DPH2, ATP6V0B, PTGER4, INPP5B, TTC33, PRPF38A, CLCNKB, RXFP3, ORC1, KLHL24, PTPRF, BASP1-AS1, MARCHF6, PRKAA1, SLC45A2, TUT4, C1orf122,
DMAP1, FNDC8, CC2D1B, RPL37, SNORD72, LOC100506548, TMEM53, AMACR, NLE1, CCL2, PRLR, FOXE3, ST3GAL3, CCL7, TRIO, IGSF21, ZNF830, CCT6B, FAF1, FLJ32255, LOC730974, FOCAD, PRDM11, C1QTNF3-AMACR, MIR548V,
ZFYVE9, UNC45B, LOC100130744, DROSHA, MIR4279, FOXD2, FOXD2-AS1, FASTKD3, NNT, CCL11, CTNND2, ADAMTS12, LOC153684, LOC100132356, MIR4473, KDM4A, SEMA5A, CFAP57, CCL13, LOC648987, TAL1, AGBL4, CCT5, PODN, ANKH,
CCL1, OTULINL, OTULIN, SCP2, SF3A3, ANXA2R, CCL8, ELAVL4, SLC24A2, LINC01343, ZFR, SLC5A9, MIR579, CARD6, ZYG11B, C5orf22, CNTLN, MIR4637, LOC100128508, SKINT1L, LOC100506639, MIR491, RPS6, CD82, GPX7,
C9orf72, FAM241B, C1QTNF3, LOC399886, NEUROG3, APBB2, MTRR, MIR3659, IFNK, TMEM132E-DT, TACR2, MLLT3, NDUFS3, LOC729506, KBTBD4, PTPMT1, FAM180B, C1QTNF4, BASP1, MTCH2, ZBTB35, SLC2A1-DT, SELENOP, CCDC152, MICU3,
FHL3, MAP1LC3BP1, ACER2, UTP11, ATPSCKMT, GDNF, NIPBL, TSPAN15, DMRTA2, KTI12, TXNDC12, SLC2A1, BTF3L4, CAPSL, TTC39A, TMEM132E, KDM4A-AS1, AGXT2, MIR4458HG, ARMH1, LOC401177, OSBPL9, ECHDC2, CHST1, CDKN2C,
CYP4A11, MIR4636, ZYG11A, POU3F1, CCDC171, C7, RRAGA, DNAJC21, ADAMTSL1, SNHG18, CYP4Z2P, MIR4474, SNORD123, LOC648570, SCARNA8, NIM1K, LOC646719, SUB1, HAUS6, MIR580, LMBRD2, MIR4458, PLIN2, NRDC, CPLANE1,
NNT-AS1, DENND4C, RNU6-14P, SHISAL2A, COA7, SYT13, FGF20, STIL, EBNA1BP2, RAB3B, MARCHF11, SAXO1, MIR4421, RAD1, BRIX1, MIR761, LINC00853, LOC401176, NUP155, PDZK1IP1, GOLPH3, LOC340113, CFAP144, LOC100652967, MIR1273F,
MIR5095, MIR1273G, BNC2, UGT3A1, MIR1204, ATPAF1, MIR3152, CYP4Z1, RNF11, DMRT1, LOC100506331, LOC100506406, EPS15, TARS1, C1orf185, CMPK1, P3H1, CYP4B1, RAP1BP1, TTC23L, NFIB, ACO1, DMRT3, ERMAP, RIGI,
UGT3A2, CYP4X1, ALX4, TMEM215, PSIP1, RNU5D-1, RNU5F-1, ZNF691, AA06, WDR70, LHX1, SVBP, LOC100129924, PAIP1, SKP2, KLF17, CYP4A22, C1orf50, MGC24103, YBX1, RAI14, SLC35G3, TEX38, IL7R, CLDN19,
SLC35C1, SNORD46, SNORD55, SNORD38A, SNORD38B, RPS8, HCRT, GHDC, KCNH4, KIF2C, C5orf34, PTPRD, FAAH, NSUN4, HIVEP3, EXT2, SPEF2, BEST4, RAB5C, SPATA6, ATP6V1E1, LOC285692, MIR887, LINC01311, SLC25A1,
DMRT2, CHMP5, BAG1, ZSWIM5, CRY2, EFCAB14-AS1, TTC39B, LOC389705, LOC100507384, MKNK1, UROD, HECTD3, DHRS11, HSFY1P1, EFCAB14, SNAPC3, MOB3C, CLTCL1, PLK3, LINC02716, AGBL2, FREM1, SLFN5, MAPK8IP1, EIF2B3,
NDUFB6, TOPORS, TZMP1, TMEM267, NFX1, PEX26, RFX3, FNBP4, KANK1, PTCH2, DYNLT4, TAS2R1, PPIH, SPINK4, APTX, TAF1L, UQCRH, C22orf39, MRPL40, UFD1, HSPB9, KAT2A, MYO19, NUP160, DHX58,
LRRC41, CDC45, ZNHIT3, DNAJA1, BMP8A, AATF, FREY1, SMARCA2, SMU1, GGNBP2, BTBD19, HIRA, MRM1, BCL2L13, MKNK1-AS1, PIGW, LOC442132, ZDHHC21, MYORG, ACCS, KIF24, UBAP1, LAGE3P1, SPMIP6, RAD54L,
SLFN13, SLFN12, CECR2, CCL14, CCL15-CCL14, RRAGC, CCDC30, BEND5, KNCN, CCL23, AQP7, HCN1, CCL16, CCL15, PIK3R3, MACF1, SLC25A18, LOC100506217, ACCSL, NOL6, IFI35, PTGES3L, RUNDC1, RPL27, AARSD1,
HMGCS1, GJA9, MYCBP, GJA9-MYCBP, KLHL27, PPIEL, MICAL3, MIR2909, LURAP1, CCL28, SLFN12L, PSME3, TOE1, MUTYH, B4GALT1, NUDT2, FBXL7, CER1, NASP, HPDL, DAB2, VLDLR, TESK2, LINC00583, ADA2,
FAAHP1, AQP3, IL17RA, GUSBP1, FLJ41941, PGBDF, MIR3161, CDH12, MAST2, VAT1, IL1RAPL2, TMEM121B, EZH1, STAT5B, CNTNAP1, CCDC17, RICTOR, MIR648, LINC01144, CCL18, ZMYND12, SLFN11, POMGNT1, LINC00671, TSPAN1,
RAMP2-AS1, CNTD1, COA3, BECN1, PPCS, NADK2, WNK4, VPS25, AOC2, AOC3, AOC4P, SLC1A3, EDN2, GAS2L2, FOXO6, BID, DSERG1, FYB1, AKR1A1, MMACHC, PRDX1, CCDC163, DMBX1, TMEM69, HDHD5-AS1,
G6PC1, RASL10B, PABPC4, HDHD5, CECR3, SNORA55, AP2B1, SLFN14, PEX12, SNORD7, PUM3, PMCHL1, SCMH1, GPBP1L1, NKIRAS2, ZNF385C, LOC100507656, DNAJC7, CNP, SNORD121A, MMP28, LOC729915, TAF15, UBAP2, DOCK8,
C9, KCNV2, RPS15AP10, CCR10, CLDN5, PLEKHH3, HSD17B1, RAMP2, TUBG2, RHBDL2, PRDM9, LINC00528, TYRP1, FAM219A, TPD52L3, MIR3198-1, HEYL, RANBP3L, RIMKLA, DMAC1, CECR7, ODAD4, OXCT2, DNAI1, AKIRIN1,
RELL1, PIGO, BMP8B, ENHO, FANCG, STOML2, FGF10, FOXJ3, NDUFS5, VCP, MRPS30, LOC100506674, GAB4, IL33, PPIE, LURAP1L, RETREG3, TUBG1, PSMC3IP, COASY, MLX, GUCA2A, GUCA2B, CNTFR, LOC340107,
RND2, MPDZ, MROH2B, CCL3, DCTN3, RPP25L, CNTFR-AS1, ARID3C, DCAF12, SIGMAR1, LOC730098, GALT, CCL27, IL11RA, NT5C1A, ACLY, TRIT1, HEATR9, CCL5, UBE2R2, NAGLU, VLDLR-AS1, DOCK8-AS1, RCL1, LINC01235,
CHCHD6, ATOSB, RDM1, LYZL6, PTENP1, SLFNL1-AS1, TBCD, ATP6V0A1, MIR101-2, CTPS1, SLFNL1, MYCL, SPATA31G1, ZNG1A, MIR548AT, CAVIN1, STAT5A, CCL4, ZNF750, UHRF2, MIR5010, KLHL11, ANKRD18B, BRCA1, PRSS3,
MYC, KDM4C, JAK2, WASHC1, DDX11L5, FAM138C, MIR1302-9, FOXD4, LINC00895, SPATA31F2P, CCL19, INSL6, HPCAL4, SPATA31F1, CDH18, KLHL10, PURPL, NFYC-AS1, STAT3, CCIN, ANXA2P2, SUGT1P1, LSP1P3, GLIS3, MLANA,
CAP1, MIR4665, RANBP6, DNAJB5, PHF24, RIMS3, LOC100132481, GNE, NT5C3B, PDCD1LG2, CCL21, NFYC, GLIPR2, MIR30E, CDH9, RNF38, CLTA, INSL4, FKBP10, RLF, NBR2, SMAP2, MIR30C1, CDH10, P3H4,
ITGA2B, COL9A2, AK3, PPT1, MFSD2A, MSMP, RGP1, RLN1, CCL4L1, CCL4L2, CCL3L1, TBC1D3C, TBC1D3H, BRD10, GLDC, SLC25A39, GRN, RUNDC3A, FAM171A2, ZMPSTE24, TMCO2, CDC37L1, NRK, ZFP69B, ISY1,
ISY1-RAB43, COPG1, PLPP6, SPAG8, HINT2, NPR2, FAM221B, GBA2, RLN2, CREB3, TLN1, PLXNA1, SPATA6L, SLC1A1, TBC1D3, LOC100510707, TBC1D3F, GLIS3-AS1, FOXRED1, CNBP, TMEM8B, RECK, RAB43, TPM2, UNC13B,
RUSC2, ZFP69, PLGRKT, NUP210P1, ACACA

Low copy number (352):
LINC00693, KIF9-AS1, LINC00222, PHF14, CCDC162P, LOC100506276, THSD7A, NR2E1, OSTM1-AS1, ARMC2, SMPD2, MICAL1, PPIL6, AFG1L, CD164, OSTM1, ZBTB24, AK9, FOXO3, SESN1, CEP57L1, MIR548F1, LINC00273, SNX3, BHLHE40-AS1,
AAK1, ARHGAP25, CD207, FIGLA, CLEC4F, DYSF, ADD2, SNORA36C, TGFA, VAX2, CRBN, ATP6V1B1, BMP10, LOC100128857, MXD1, ANKRD53, TEX261, ANXA4, TTTY2, TTTY1, TTTY8, TTTY7B, TTTY21, TTTY22, ASPRV1,
SETMAR, CYP26B1, TIMCC, KIF9, LOC100653245, MIR3126, GKN1, GKN2, GMCL1, SNRNP27, SNRPG, PROKR1, TSPY8, TSPY1, TSPY4, TSPY3, FAM197Y2, FAM197Y1, FAM197Y5, FAM197Y8, TSPY10, RBMY1A3P, FAM197Y3, FAM197Y6, FAM197Y4,
TTTY20, RBMY3AP, FAM197Y7, PCYOX1, PLEK, PAIP2B, OR7E91P, NAGK, PHKG2, CFAP119, MPHOSPH10, MCEE, SRCAP, LOC100862671, LOC730183, SNORA30, RNF40, LOC647086, PCBP1-AS1, FBRS, ZNF629, PRR14, GFPT1, C2orf42, NPIPB11,
MIR1285-2, SNX29P2, CTF1, FBXL19-AS1, MIR762, STX1B, FBXL19, ORAI3, BCL7C, MIR4519, STX4, SETD1A, HSD3B7, MEIS1-AS3, NFU1, ZNF843, COX6A2, SETD2, KIF22, MAZ, PRRT2, ZG16, ITGAD, LOC606724, SMG1P2,
SLX1B, LOC388242, BOLA2, SULT1A4, SLX1B-SULT1A4, EXOC6B, C16orf54, MEIS1, RRN3P2, ZNF764, ZNF785, ZNF688, ZNF689, ITGAX, LOC100506928, ITGAL, ZNF747, MIR4518, ZNF768, PCBP1, TIA1, LINC01816, CNRIP1, SLC7A5P1, ARMC5,
CES1P2, ITGAM, ZNF638, ZNF638-IT1, DNAAF10, PNO1, TGFB1I1, C1D, LOC644838, TBC1D10B, CD2BP2, ZNF48, SEPTIN1, MYL11, PPP3R1, MIR4778, QPRT, SPN, MIR1208, SLC5A2, TBX6, YPEL3, GDPD3, MAPK3, PYCARD-AS1, PYCARD,
FUS, TRIM72, PYDC1, FOXK1, SMG1P5, SLX1A-SULT1A3, SLX1A, LOC613037, LOC613038, SULT1A3, BOLA2B, RUSF1, CORO1A, LOC100507073, APLF, SEPHS2, DCTPP1, ZNF771, FBXO48, ETAA1, SH2B1, BCKDK, PRSS36, PRSS8, KAT8,
CD19, ATXN2L, NFATC2IP, MIR4517, LOC100289092, ATP2A1, RABEP2, SPNS1, LAT, TUFM, MIR4721, SLC6A2, TTTY13, ZNF668, ZNF646, VKORC1, PRSS53, NPIPB9, EIF3C, AHSP, SLC6A10PB, RBMS3, GLRA1, SLC36A1, SLC36A2,
SLC36A3, GM2A, PIPOX, MYO18A, SPACA3, NPIPB8, LOC100653057, PHGDH, HMGCS2, MGC45800, MIR1305, CES1P1, NKD1, SULT1A1, IGKV1OR10-1, MT1F, MT1B, MT1H, MT1G, MIR3686, TGFBI, LINC00622, GNAO1, CES1, IRX3,
MT1M, SYT6, MT1A, MT1DP, MT1JP, SLC46A1, MMP2, HIF1AN, LOC100653086, WNT7A, LOC647208, TP53TG3B, TP53TG3C, REG4, G3BP1, LOC100652758, SYT15, MT1IP, TRPC7, ZFHX3, GPRIN2, SARM1, TTTY23, CES5A, ZNF697,
MIR3935, LOC1720, SAMD12-AS1, ATOX1, HSD3BP4, SLC6A10P, VTN, DHRS3, CHAT, ZMIZ1, LOC389332, TMEM51-AS1, YBX3P1, CLUHP3, SEBOX, MIR4723, VMA12, DISP3, MT1E, VTRNA2-1, LINC00861, H2BP1, FCGR1BP, RUMY2, MT2A,
MMD2, RNF216P1, MT3, MT1X, NMUR2, HTR4, KRABD5, NPY4R, SAMD12, HNRNPA1P33, LINC00977, CSF1, FRG2C, AADACL3, TRNT1, MT1L, LOC285299, HCCAT5, POLDIP2, ZNF267, KAZN, KCND3, UBL4B, AP5Z1, SLC18A3,
CNGB1, MT4, SMAD5-AS1, SMAD5, HAS2-AS1, FBXO38, ABCC12, HAS2, LINC00842, HSD3B1, RADIL, CCDC102A, NDRG4, LINC01140, ZNF385D, KCNA10, PAPOLB, TNFAIP1, CCL17, DRAXIN, SLC6A1, FLJ20518, DUX5, DUX3, AHDC1,
SPINK5

Set: NCI-H2081
disease: carcinoma; classic small cell lung cancer (lung primary) (Cell Line Ontology, CLO_0008046)
